Organism: Homo sapiens
Source: Harmonizome dataset GeneRIF Biological Term Annotations
Set type: biological term
Association: gene-biological term associations from literature-supported statements describing functions of genes
Measurement: association by literature curation

Genes (605):
A2M, ABCA1, ABCG5, ABCG8, ABL1, ACP1, ACTA1, ACTB, ACTG1, ACTN1, ADD1, ADD3, ADIPOQ, ADIPOR1, ADORA2B, AGTR1, AHR, AHSG, AIP, AKT1, ALOX15, ALPL, AMBRA1, AMER1, ANGPT1,
ANGPT2, ANO1, ANO6, ANP32E, ANXA5, APH1A, APOA2, APOC1, APOH, AR, AREG, ARG1, ARHGEF12, ARRB2, ASL, ATM, ATOX1, ATP7B, ATR, AURKA, AURKAIP1, AURKB, AXIN1, AXIN2, AXL,
BACE1, BAG3, BCL2, BCL2L1, BCL3, BCL6, BDKRB2, BDNF, BID, BIK, BIRC5, BMI1, BMP2, BMP4, BMPR2, BRAF, BRAP, BRCA1, BRCA2, BRD4, BTK, BTRC, BUB1, CA9, CACNA1D,
CADM1, CADPS, CAMK2A, CAMK2N1, CARHSP1, CAV1, CBL, CCND2, CD37, CD40, CDC20, CDC34, CDH1, CDH5, CDK2, CDKN1A, CDKN1B, CDKN1C, CDKN2A, CEBPA, CELF1, CELSR1, CFL2, CFTR, CHD1L,
CHEK1, CHEK2, CHN2, CHRM1, CHRM3, CHUK, CIAO1, CIAO2A, CIAO2B, CIP2A, CIT, CLASP1, CLASP2, CLCN2, CLEC7A, CLU, CNR1, COL18A1, COP1, CRABP2, CRK, CSF2RB, CSNK2A1, CST3, CTCF,
CTNNA1, CTNNB1, CTNND1, CTSH, CUL3, CUL4A, CXCL1, CXCL8, CYCS, CYP19A1, CYP2C9, DAAM1, DCAF1, DDB1, DDB2, DDIT3, DDIT4, DDT, DDX24, DEFA5, DHRS2, DIAPH1, DLGAP5, DNMT1, DPP3,
DPYSL3, DTL, DUSP1, DUSP16, DUSP4, DYNLT1, DZIP1, E2F1, EDN1, EGLN2, EIF4E, EIF4EBP2, ELAVL1, ELOB, ELOC, EP300, EPAS1, EPB41, ERBB2, ERBB4, ESRRG, ETFB, ETV4, F2R, F2RL1,
F2RL2, F3, F7, F8, FAM161A, FASN, FBP1, FBXL14, FBXO11, FBXO5, FES, FGA, FGF1, FGFBP1, FGFR1, FGFR3, FGFR4, FH, FHL2, FHL3, FKBPL, FLNA, FLOT1, FLOT2, FNIP2,
FOS, FTMT, FTO, GABRG2, GAS6, GCGR, GDF15, GDF5, GEMIN2, GFER, GJB6, GLB1, GLI1, GLI2, GNL3, GPHN, GPR87, GPSM2, GPT, GRIK2, GSK3B, GSN, GTSE1, H2AX, HBA2,
HBB, HBEGF, HDAC1, HERC2, HGF, HIF1A, HINFP, HIPK1, HIPK2, HLA-E, HMOX1, HNF4A, HNRNPD, HPRT1, HRAS, HRH2, HSF1, HSP90AA1, HSPA1A, HSPA1B, HSPB1, HSPB2, HTATIP2, HTRA2, ID1,
IER3, IFNB1, IFNE, IFNG, IGFBP1, IL10, IL11, IL12A, IL12B, IL17A, IL1A, IL2, IL24, IL6, IL6R, IL6ST, ILF3, ILK, INPP5D, INS, INSC, INSIG1, IRAK1, ITGA7, ITGAL,
ITGB1, JUP, KAT2B, KAT5, KCNA2, KDM1A, KEAP1, KIF15, KIF1C, KIF22, KMT5A, KRT8, LCK, LDLR, LGALS7, LIG3, LIMA1, LIMK1, LMNA, LMO2, LOXL2, LPL, LRP6, LSP1, LYZ,
MAP2K3, MAP4, MAPK1, MAPK14, MAPK3, MAPK8, MAPKAPK2, MAPRE3, MCL1, MDM2, MDM4, MEIOB, MERTK, MET, MGAT5, MIF, MIR122, MIR126, MIR20A, MIRLET7A1, MLH1, MMP1, MOAP1, MPO, MSX1,
MTA1, MTOR, MUC4, MYB, MYC, MYH9, NAMPT, NANOG, NAT10, NBN, NCBP1, NDRG2, NDUFS4, NDUFS6, NEK1, NF2, NFATC2, NFE2L2, NFE4, NFKB1, NFKB2, NFKBIA, NGB, NKX3-1, NOS3,
NOX1, NPEPPS, NPHS2, NPM1, NQO1, NR1I3, NR4A1, NRAS, NTRK2, NUDCD3, OTUB1, OTUD5, P4HB, PABPC1, PAPPA, PARK7, PARN, PARP1, PARP3, PCBP1, PCK1, PDCD5, PDGFA, PDGFB, PDGFRA,
PDGFRB, PDK2, PEA15, PER2, PF4, PHF20, PHLPP1, PICK1, PIK3R2, PIM1, PIN1, PINK1, PKP1, PLA2R1, PLG, PLK3, PLK4, PLS3, PLTP, PML, PMS1, PMS2, POLB, POLR1G, PPARA,
PPARGC1A, PPM1A, PPM1D, PPME1, PPP2CA, PRC1, PRKCA, PRKCB, PRKCD, PRKDC, PRKN, PRLR, PRNP, PROM1, PSEN1, PSEN2, PSMC3, PTEN, PTGS2, PTK6, PTPN13, PTX3, PXN, QKI, QPCT,
RAC1, RAC2, RACK1, RAD1, RAD23B, RAD51, RAF1, RAP1GAP, RAPGEF3, RASA3, RASSF1, RASSF3, RASSF5, RB1, RB1CC1, RBL1, RBX1, RECQL5, RGS4, RHOA, RHOD, RICTOR, RIGI, RIMS2, RIPK1,
RLBP1, RNF2, RNF41, RORA, RPA1, RPL11, RPL5, RRM1, RRM2, SCN5A, SELPLG, SENP2, SERPINE1, SF1, SFN, SFTPD, SGK1, SH3PXD2A, SHH, SIAH1, SIRT1, SKA1, SKA2, SKA3, SKAP1,
SKI, SKP2, SLC25A27, SLC2A1, SLC3A2, SMAD2, SMAD3, SMAD7, SMARCAL1, SMARCC1, SMARCE1, SNAI1, SNCA, SOCS3, SOD1, SOD2, SOX9, SP1, SP7, SPOP, SPP1, SPTBN2, SRC, SREBF1, SRR,
SSTR2, ST14, ST6GAL1, STAT1, STAT3, STIL, STIM1, STIM2, STK11, STUB1, STX1A, STXBP1, TACC3, TAF1, TAF1C, TAL1, TAPBP, TBK1, TBXA2R, TCHH, TENT2, TERF2IP, TERT, TET3, TFPI,
TFR2, TGFB1, TGM2, THBS1, TIMP1, TIMP2, TIMP3, TLR3, TLR4, TMX3, TNF, TNFRSF1A, TNKS, TNNI3, TNNT2, TOPBP1, TP53, TP63, TPPP, TRAF2, TRAF3, TRAF6, TRAF7, TREX1, TRIM39,
TRIM8, TRIP12, TRPM8, TSC22D1, TSG101, TTK, TTR, TUBB, TWIST1, TXN, TXNIP, TYMS, TYRO3, UBE3A, UBR1, UBTF, UCHL1, UPF1, UQCR10, USP13, USP15, USP28, USP34, USP46, USP7,
VAV1, VDAC1, VDR, VEGFA, VHL, VRK1, VRK2, VRK3, VWF, WAS, WASF3, WASL, WBP2, WEE1, WIPF1, WNT1, WNT2B, WNT3A, WNT9B, WTAP, WWOX, WWP1, XIAP, XPA, XRCC1,
XRCC5, YAP1, YWHAZ, YY1, ZFP36

Gene set: stabilization
